# spindle assembly involved in female meiosis I

Organism: Macaca mulatta
Source: Gene Ontology annotations
Aspect: biological process
Evidence codes: IEA electronic annotation

The aggregation, arrangement and bonding together of a set of components to form the spindle during meiosis I of a meiotic cell cycle in females. An example of this is found in Drosophila melanogaster.

Genes annotated directly (1):
- NDC80 (NDC80 kinetochore complex component): involved in, IEA

Identifier: GO:0007057
Parent terms: is a spindle assembly involved in female meiosis; part of female meiosis I
